ICD10:H53
Homo sapiens, DISEASES (Jensen lab), knowledge channel; confidence from 1 to 5

Genes annotated directly: confidence 4, UniProtKB-KW (9):
NYX, SAG, PDE6B, GRK1, RHO, GNAT1, GNB3, CACNA1F, GUCY2D

Genes annotated directly: confidence 5, MedlinePlus (10):
- OPN1MW (opsin 1, medium wave sensitive)
- CNGA3 (cyclic nucleotide gated channel subunit alpha 3)
- PDE6H (phosphodiesterase 6H)
- CNGB3 (cyclic nucleotide gated channel subunit beta 3)
- ATF6 (activating transcription factor 6)
- GNAT2 (G protein subunit alpha transducin 2)
- PDE6C (phosphodiesterase 6C)
- CABP4 (calcium binding protein 4)
- OPN1LW (opsin 1, long wave sensitive)
- OPN1SW (opsin 1, short wave sensitive)

Genes annotated directly: confidence 5, MedlinePlus | confidence 4, UniProtKB-KW (5):
GPR179 GRM6 LRIT3 SLC24A1 TRPM1
